# hereditary spastic paraplegia 70

Organism: Homo sapiens
Source: Alliance of Genome Resources disease annotations
Evidence codes: IAGP association of genotype and phenotype

A hereditary spastic paraplegia characterized by infantile onset of motor delay and difficulties walking due to spasticity of the lower limbs that has material basis in compound heterozygous mutation in the MARS1 gene on chromosome 12q13.3.

Associated genes (1):
- MARS1 (methionyl-tRNA synthetase 1): implicated, IAGP

Identifier: DOID:0070454
Synonyms: autosomal recessive spastic paraplegia 70; SPG70
Parent terms: is a autosomal recessive disease; is a hereditary spastic paraplegia
